Phenotype: decreased cellular glycerol level during cellular response to non-ionic osmotic stress
Species: Schizosaccharomyces pombe
Database: PomBase single-locus phenotype annotations
Description: A cell phenotype observed in the vegetative growth phase of the life cycle in which the amount of glycerol measured in a cell during a cellular response to non-ionic osmotic stress is lower than normal.
Identifier: FYPO:0005458
Synonyms: decreased cellular glycerol level during cellular response to non-ionic osmotic stress during vegetative growth; reduced cellular glycerol level during cellular response to non-ionic osmotic stress
Parent terms: is a decreased cellular glycerol level

Genes whose perturbation gives this phenotype (2):
- gpd1 (glycerol-3-phosphate dehydrogenase Gpd1): gpd1delta (deletion, Substance quantification) PMID:24634168
- pab1 (serine/threonine protein phosphatase PP2A regulatory subunit B-55 Pab1): pab1-4 (unknown, Not assayed or wild type, Substance quantification) PMID:24634168
